UDP-glycosyltransferase activity
Pseudomonas aeruginosa PAO1, Gene Ontology annotations

Catalysis of the transfer of a glycosyl group from a UDP-sugar to a small hydrophobic molecule.

Identifier: GO:0008194
Parent terms: is a glycosyltransferase activity
Child terms with annotated genes: acetylglucosaminyltransferase activity (1); lipid-A-disaccharide synthase activity (1); UDP-glucosyltransferase activity (2); hyaluronan synthase activity (1)
Aspect: molecular function
Evidence codes: IBA biological aspect of ancestor; IEA electronic annotation

Genes annotated directly (1):
- rhlB (rhamnosyltransferase subunit B): enables, IEA; IBA

Further genes annotated to more specific terms (5):
- alg8 (glycosyltransferase alg8)
- lpxB (lipid-A-disaccharide synthase)
- murG (undecaprenyldiphospho-muramoylpentapeptide beta-N- acetylglucosaminyltransferase)
- PA1014 (glycosyl transferase family protein)
- PA2165 (glycogen synthase)
